Organism: Drosophila melanogaster
Source: Gene Ontology annotations
Aspect: biological process
Evidence codes: IBA biological aspect of ancestor; IEA electronic annotation; IGI genetic interaction; IMP mutant phenotype; ISS sequence or structural similarity

Genes annotated directly (5):
- aft (adrift): involved in, IMP PMID:35260552; IBA; IEA
- CG13807 (uncharacterized protein): involved in, IBA
- Cmtr1 (Cap methyltransferase 1): involved in, IMP PMID:32504809; IMP PMID:35260552; ISS; IBA; 1 more
- mRNA-cap (mRNA-capping-enzyme): involved in, IGI with UniProtKB:O60942 PMID:28588207; IEA; IBA
- Rnmt (RNA guanine-7 methyltransferase): involved in, IEA; ISS; IBA

GO term: 7-methylguanosine mRNA capping
The sequence of enzymatic reactions by which the mRNA 5' cap structure, an inverted 7-methylguanosine linked via a 5'-5' triphosphate bridge (m7G(5')ppp(5')X) to the first transcribed residue, is added to a nascent transcript. Additional methylation can occur on the ribose sugars of the first and second nucleotides adjacent to the m7G nRNA cap. These methylations are often referred to as N6,2'-O-dimethyladenosine (m6,2A) and N6,2'-O-dimethylguanosine (m6,2G), respectively.
Identifier: GO:0006370
Synonyms: 5' mRNA capping; 5'-end mRNA processing; mRNA capping
Parent terms: is a mRNA processing; is a 7-methylguanosine RNA capping
